maple syrup urine disease type 1B
Homo sapiens, GenCC gene-disease validity submissions

Identifier: MONDO:0023692

Genes (1):
- BCKDHB (branched chain keto acid dehydrogenase E1 subunit beta): definitive (autosomal recessive, ClinGen) PMID:11509994 PMID:12902323; definitive (autosomal recessive, Myriad Women's Health); definitive (autosomal recessive, G2P)
